modulation of excitatory postsynaptic potential (GO:0098815)
Mus musculus, miEAA, GO Annotations indirect mature

microRNAs (45):
- mmu-miR-223-3p
- mmu-miR-301b-3p
- mmu-miR-130b-3p
- mmu-miR-20a-5p
- mmu-miR-466d-5p
- mmu-miR-1306-5p
- mmu-miR-758-3p
- mmu-miR-190a-5p
- mmu-miR-152-3p
- mmu-miR-15a-5p
- mmu-miR-466i-5p
- mmu-miR-130a-3p
- mmu-miR-16-5p
- mmu-miR-362-3p
- mmu-miR-541-5p
- mmu-miR-9-5p
- mmu-miR-128-3p
- mmu-miR-3078-5p
- mmu-miR-106a-5p
- mmu-miR-410-3p
- mmu-miR-8103
- mmu-miR-301a-3p
- mmu-miR-467f
- mmu-let-7b-5p
- mmu-miR-669c-3p
- mmu-miR-200b-3p
- mmu-miR-344d-3p
- mmu-miR-344e-3p
- mmu-miR-19a-3p
- mmu-miR-135a-5p
- mmu-miR-466q
- mmu-miR-466k
- mmu-miR-335-3p
- mmu-miR-329-3p
- mmu-miR-148a-3p
- mmu-miR-466l-5p
- mmu-miR-672-3p
- mmu-miR-148b-3p
- mmu-miR-742-3p
- mmu-miR-19b-3p
- mmu-miR-466f-3p
- mmu-miR-3097-5p
- mmu-miR-24-3p
- mmu-miR-425-5p
- mmu-miR-17-5p
